# cell fate commitment

Organism: Gallus gallus
Source: Gene Ontology annotations
Aspect: biological process
Evidence codes: IBA biological aspect of ancestor; IEA electronic annotation; IMP mutant phenotype

The cellular developmental process by which a cell establishes the intrinsic character of a cell or tissue region irreversibly committing it to a particular fate.

Genes annotated directly (3):
- PRDM1 (PR/SET domain 1): involved in, IBA; IEA
- SHH (sonic hedgehog): involved in, IEA
- WNT11 (Wnt family member 11): involved in, IMP (occurs in dermomyotome) PMID:24671096; IBA

Genes annotated directly: involved in, IBA (22):
- A0A8V0YYM3
- GATA1 (GATA binding protein 1 (globin transcription factor 1))
- GATA2 (GATA binding protein 2)
- GATA3 (GATA binding protein 3)
- GATA4 (GATA binding protein 4)
- GATA5 (GATA binding protein 5)
- GATA6 (GATA binding protein 6)
- SOX2 (SRY-box 2)
- SOX5 (SRY-box 5)
- SOX6 (SRY-box 6)
- WNT11B (Wnt family member 11B)
- WNT2 (Wnt family member 2)
- WNT2B (Wnt family member 2B)
- WNT3A (Wnt family member 3A)
- WNT4 (Wnt family member 4)
- WNT5B (Wnt family member 5B)
- WNT6 (Wnt family member 6)
- WNT7B (Wnt family member 7B)
- WNT8A (Wnt family member 8A)
- WNT8B (Wnt family member 8B)
- WNT9A (Wnt family member 9A)
- WNT9B (Wnt family member 9B)

Further genes annotated to more specific terms (66):
A0A8V0ZIL0, APC, APC2, ARHGEF2, ASCL1, ATOH1, ATOH7, ATVR1, CDC73, CHRD, CTR9, DHH, DLL1, DLL4, DOCK7, EOMES, FOXN1, FOXN4, GSC, HOXA11, IHH, IRF4, ISL1, ISL2, JAG2,
LMO4, MGA, MNR2, MNX1, MTOR, MYF5, MYF6, MYL2, MYOD1, MYOG, NR2F2, OLIG2, P02610, PAF1, POU3F2, POU4F1, PRDM12, PROX1, RAB10, RARA, RBPJ, RTF1, SH3PXD2B, SOX9, TBR1,
TBX1, TBX15, TBX18, TBX19, TBX2, TBX20, TBX21, TBX22, TBX3, TBX5, TBX6, TBXT, TCF7L2, TFAP4, TM2D3, TOX

Identifier: GO:0045165
Parent terms: is a cellular developmental process; part of cell differentiation
Child terms with annotated genes: cell fate specification (38); cell fate determination (4); osteoblast fate commitment (1); T cell lineage commitment (6); mesenchymal cell fate commitment (1); glial cell fate commitment (1); eosinophil fate commitment (1); muscle cell fate commitment (9); cell-cell signaling involved in cell fate commitment (2); myoblast fate commitment (1); neuron fate commitment (18); stem cell fate commitment (2); asymmetric neuroblast division (4); cell fate commitment involved in pattern specification (5); cell fate commitment involved in formation of primary germ layer (6); cardiac cell fate commitment (4); epithelial cell fate commitment (7)
